myosin V binding
Drosophila melanogaster, Gene Ontology annotations

Binding to a class V myosin; myosin V is a dimeric molecule involved in intracellular transport.

Identifier: GO:0031489
Parent terms: is a myosin binding
Aspect: molecular function
Evidence codes: IBA biological aspect of ancestor; IPI physical interaction

Genes annotated directly (3):
- Cam (Calmodulin): enables, IPI with didum PMID:15178316
- Rab10 (Rab10): enables, IBA
- Rab3 (Rab3): enables, IBA
